cytoplasm (part 4 of 4)
Saccharomyces cerevisiae S288C, Gene Ontology annotations

The contents of a cell excluding the plasma membrane and nucleus, but including other subcellular structures.

Identifier: GO:0005737
Parent terms: is a cellular anatomical structure; part of intracellular anatomical structure
Child terms with annotated genes: cytoplasmic ubiquitin ligase complex (12); protein phosphatase type 1 complex (14); cytoplasmic exosome (RNase complex) (10); phagophore assembly site (49); mitochondrion (1284); vacuole (534); endoplasmic reticulum (713); endoplasmic reticulum-Golgi intermediate compartment (25); Golgi apparatus (322); cytosol (1720); eukaryotic translation initiation factor 2 complex (4); eukaryotic translation initiation factor 2B complex (5); eukaryotic translation initiation factor 3 complex (8); eukaryotic translation elongation factor 1 complex (5); nascent polypeptide-associated complex (4); cytoplasmic microtubule (17); cell cortex (198); alpha,alpha-trehalose-phosphate synthase complex (UDP-forming) (4); acetolactate synthase complex (2); anthranilate synthase complex (2); carbamoyl-phosphate synthase complex (2); protein farnesyltransferase complex (2); Rab-protein geranylgeranyltransferase complex (4); acetyl-CoA carboxylase complex (1); phenylalanine-tRNA ligase complex (2); eukaryotic translation initiation factor 4F complex (5); methionyl glutamyl tRNA synthetase complex (3); translation release factor complex (2); membrane coat (36); SNARE complex (27); PAN complex (2); cytoplasmic vesicle (307); N-terminal protein acetyltransferase complex (9); G-protein beta/gamma-subunit complex (2); Cvt complex (4); Atg12-Atg5-Atg16 complex (3); proteasome storage granule (22); pICln-Sm protein complex (5); SMN-Sm protein complex (3); Sid2-Mob1 complex (3); cytoplasmic ribonucleoprotein granule (140); microbody (147); glycogen granule (2); RAVE complex (3); multi-eIF complex (10); tricarboxylic acid cycle heteromeric enzyme complex (9); perinuclear region of cytoplasm (34); signal recognition particle (7); Ski complex (3); phagophore (8); cytosolic translation preinitiation complex (18); phosphopantothenoylcysteine decarboxylase complex (3); Myo2p-Vac17p-Vac8p transport complex (3); cytoplasmic region (9); iron-sulfur cluster assembly complex (26); Atg1/ULK1 kinase complex (6); HSP90-CDC37 chaperone complex (1)
Aspect: cellular component
Further genes annotated only to more specific terms: 2362
Evidence codes: EXP inferred from experiment; HDA high-throughput direct assay; IBA biological aspect of ancestor; IC inferred by curator; IDA direct assay; IEA electronic annotation; IGI genetic interaction; IMP mutant phenotype; IPI physical interaction; ISA sequence alignment; ISS sequence or structural similarity; NAS non-traceable author statement; RCA reviewed computational analysis; TAS traceable author statement

Genes annotated directly, continued:
- TIF4631: located in, IDA PMID:21925384; EXP PMID:23222640; IEA
- TIF6 (translation initiation factor 6): located in, IDA PMID:11238882; IEA
- TIP41: located in, HDA PMID:11914276; HDA PMID:14562095; IEA
- TIS11: is active in, IDA PMID:21135132 | located in, HDA PMID:14562095; IDA PMID:21135132; HDA PMID:22842922
- TKL1: located in, IC PMID:8299150
- TKL2: located in, HDA PMID:14562095
- TLC1: located in, IDA PMID:12101098
- TMA10: is active in, HDA PMID:14562095 | located in, IEA
- TMA108: located in, HDA PMID:14562095; IEA
- TMA17: located in, HDA PMID:14562095; IEA
- TMA19: located in, HDA PMID:14562095
- TMA20: located in, HDA PMID:14562095; IEA
- TMA22 (Tma22p): is active in, HDA PMID:14562095; IBA | located in, IEA
- TMA46: located in, IDA PMID:10684247; IEA
- TMA7: is active in, HDA PMID:14562095 | located in, IEA
- TML25: located in, HDA PMID:14562095; IEA
- TOD6: located in, HDA PMID:14562095; IEA
- TOR1: is active in, IBA | located in, IDA PMID:16900101; IDA PMID:18723607
- TOS3: located in, HDA PMID:11914276; IDA PMID:15879520; IEA
- TOS4: located in, HDA PMID:14562095; HDA PMID:22842922
- TPD3: is active in, IBA | located in, IDA PMID:12388751; IEA
- TPH3: located in, HDA PMID:14562095; IEA
- TPI1: located in, HDA PMID:11914276; IDA PMID:27385335
- TPK1: located in, IDA PMID:10625697; IEA
- TPK3: located in, HDA PMID:14562095; IDA PMID:19804918
- TPS1: located in, HDA PMID:11914276; IEA
- TPS3 (trehalose 6-phosphate synthase/phosphatase complex subunit): located in, HDA PMID:22842922; IEA
- TPT1: located in, IDA PMID:22391451
- TRI1: located in, HDA PMID:14562095; IEA
- TRL1: located in, IDA PMID:20844078
- TRM10: located in, HDA PMID:14562095; IEA
- TRM11: is active in, IBA | located in, HDA PMID:14562095; IDA PMID:15899842; IEA
- TRM112: is active in, IBA | located in, HDA PMID:14562095; HDA PMID:14690591; HDA PMID:22842922; IEA
- TRM12 (tRNA(Phe) (4-demethylwyosine(37)-C(7)) aminocarboxypropyltransferase): is active in, IBA | located in, HDA PMID:14562095; TAS; IEA
- TRM13: located in, HDA PMID:14562095; TAS; IEA
- TRM3: located in, HDA PMID:14562095; IEA
- TRM44: located in, HDA PMID:14562095; IEA
- TRM5: is active in, IBA | located in, HDA PMID:11914276; HDA PMID:14562095; IDA PMID:17652090; IEA
- TRM7: is active in, IBA | located in, IDA PMID:11927565; IEA
- TRM732: located in, HDA PMID:14562095; IEA
- TRM9 (tRNA (carboxymethyluridine(34)-5-O)-methyltransferase): is active in, IBA | located in, HDA PMID:14562095; IDA PMID:14645538; TAS; IEA
- TRP1: located in, HDA PMID:14562095
- TRP2: located in, HDA PMID:14562095
- TRP3: located in, HDA PMID:14562095
- TRP4: located in, HDA PMID:14562095
- TRP5: is active in, IBA | located in, HDA PMID:11914276; HDA PMID:14562095
- TRX1: located in, EXP PMID:14562095; EXP PMID:8603912; NAS PMID:9015301; IEA
- TRX2: located in, NAS PMID:9015301; IEA
- TRZ1: located in, HDA PMID:14562095; IEA
- TSA1: located in, IDA PMID:10681558; EXP PMID:18271751; HDA PMID:22842922; EXP PMID:24424024; 2 more
- TSA2: located in, IDA PMID:10681558; IEA
- TSC10 (3-dehydrosphinganine reductase): located in, HDA PMID:11914276
- TSL1: located in, HDA PMID:22842922; IEA
- TSR1: located in, IDA PMID:15167894; HDA PMID:22842922; IEA
- TSR2: located in, HDA PMID:14562095; IEA
- TSR3 (ribosome biogenesis protein TSR3): is active in, IBA | located in, HDA PMID:11914276; HDA PMID:14562095; HDA PMID:22842922; IDA PMID:27084949; 1 more
- TSR4 (small subunit rRNA maturation protein TSR4): located in, HDA PMID:14562095; IDA PMID:31182640; IEA
- TTI1: is active in, IBA | located in, HDA PMID:14562095; IEA
- TTI2: located in, HDA PMID:14562095; IEA
- TUB1: is active in, IBA | located in, HDA PMID:22842922
- TUM1: located in, HDA PMID:14562095; IEA
- TVP23: located in, HDA PMID:14562095
- TVP38: located in, HDA PMID:14562095
- TVS1: located in, HDA PMID:14562095
- TYR1: located in, HDA PMID:14562095
- TYS1: is active in, IBA | located in, IDA PMID:11359929; IEA
- TYW1: located in, TAS
- TYW3: is active in, IBA | located in, TAS
- UBA1: is active in, IBA | located in, HDA PMID:22842922; IDA PMID:7629121; IEA
- UBA3: is active in, IBA | located in, HDA PMID:14562095
- UBA4: is active in, IBA | located in, HDA PMID:14562095; IEA
- UBC11: located in, IC PMID:8982460
- UBC13: located in, IDA PMID:10880451
- UBC4: is active in, IBA | located in, IDA PMID:20598539
- UBC8: located in, IDA PMID:10811607; IEA
- UBP1: located in, IDA PMID:15635103
- UBP12: located in, HDA PMID:14562095
- UBP14: located in, IC PMID:8982460; IEA
- UBP15: located in, HDA PMID:14562095; IEA
- UBP2: located in, IC PMID:1429680
- UBP3: located in, IDA PMID:23222640
- UBP7 (ubiquitin-specific protease UBP7): located in, IC PMID:8982460; IEA
- UBP9: located in, HDA PMID:14562095
- UBR1: is active in, IBA | located in, IGI with SAN1 PMID:20080635; IMP PMID:20080635
- UBR2: is active in, IBA | located in, HDA PMID:14562095; IEA
- UBX3: located in, HDA PMID:14562095; IEA
- UBX4: is active in, IBA | located in, HDA PMID:14562095; IEA
- UBX5: located in, HDA PMID:14562095; IEA
- UFD2: is active in, IBA | located in, HDA PMID:14562095; IEA
- UFD4: located in, HDA PMID:22842922
- UFO1: located in, IDA PMID:14506225; HDA PMID:14562095
- UGA2 (succinate-semialdehyde dehydrogenase (NAD(P)(+))): located in, HDA PMID:14562095; IEA
- UGP1: is active in, IBA | located in, HDA PMID:14562095
- ULS1: is active in, IBA | located in, HDA PMID:22842922
- UME1: is active in, IBA | located in, IDA PMID:25398614; IEA
- UMP1: is active in, IBA | located in, IDA PMID:11922673
- UPC2: located in, HDA PMID:11914276
- UPF3: is active in, IBA | located in, IDA PMID:12196393; NAS PMID:1569946
- URA1: is active in, IBA | located in, IDA PMID:1409592; IEA
- URA10: is active in, IBA | located in, HDA PMID:14562095
- URA2: is active in, IBA | located in, IDA PMID:11015727; IEA
- URA4: is active in, IBA | located in, HDA PMID:14562095
- URA5: is active in, IBA | located in, HDA PMID:11914276; HDA PMID:14562095
- URA6: is active in, IBA | located in, EXP PMID:1333436; IDA PMID:8391780; IEA
- URA7: is active in, IBA | located in, HDA PMID:14562095
- URC2 (Urc2p): located in, HDA PMID:14562095; IEA
- URE2: is active in, IBA | located in, IDA PMID:10748041; IEA
- URH1: located in, HDA PMID:14562095; IEA
- URK1: is active in, IBA | located in, HDA PMID:14562095; IEA
- URM1 (ubiquitin-related modifier URM1): located in, IDA PMID:14551258; HDA PMID:14562095; IEA
- USB1: located in, HDA PMID:14562095
- UTP20: located in, HDA PMID:14562095; IDA PMID:17652137; IEA
- UTR1: located in, HDA PMID:14562095
- UTR4: located in, HDA PMID:14562095; IEA
- VAB2: located in, HDA PMID:14562095; IEA
- VAC7: located in, HDA PMID:11914276
- VAS1: located in, IMP PMID:3275649; IEA
- VFA1: located in, IDA PMID:21777356; IEA
- VHR1: located in, HDA PMID:14562095; IEA
- VHR2: located in, HDA PMID:22842922
- VHS1: is active in, IBA | located in, HDA PMID:14562095; IEA
- VHS2: located in, HDA PMID:14562095; IDA PMID:16816427; IEA
- VID27: is active in, IBA | located in, HDA PMID:14562095; IEA
- VID28: located in, HDA PMID:14562095; IEA
- VID30: is active in, IBA | located in, HDA PMID:14562095; IEA
- VIP1: located in, HDA PMID:14562095; IEA
- VIR1: located in, HDA PMID:14562095; IEA
- VMA2: located in, HDA PMID:11914276
- VMS1: located in, HDA PMID:14562095; EXP PMID:21070972; IEA
- VPS20: located in, IDA PMID:12194857
- VPS24 (ESCRT-III subunit protein VPS24): located in, IDA PMID:9606181
- VPS30: located in, IDA PMID:9105038
- VPS36 (ESCRT-II subunit protein VPS36): located in, EXP PMID:12194858; IEA
- VPS4: is active in, IBA | located in, HDA PMID:11914276
- VPS501: located in, HDA PMID:14562095; IEA
- VPS53: located in, HDA PMID:11914276
- VPS60: located in, HDA PMID:11914276
- VPS64 (Vps64p): is active in, IBA | located in, HDA PMID:14562095
- VPS72: located in, HDA PMID:11914276
- VPS74: located in, HDA PMID:14562095
- VTA1: located in, EXP PMID:14701806; IEA
- WHI3: located in, IDA PMID:11691832
- WHI4: located in, HDA PMID:14562095; IEA
- WHI5: is active in, IBA | located in, HDA PMID:14562095; IDA PMID:15210111; IEA
- WRS1: is active in, IBA | located in, HDA PMID:14562095; IEA
- WSC2: located in, HDA PMID:11914276
- WWM1: located in, HDA PMID:11914276; HDA PMID:14562095; IEA
- XBP1: is active in, IBA | located in, HDA PMID:22842922
- XKS1: located in, HDA PMID:14562095; IEA
- XPT1: located in, HDA PMID:14562095; IEA
- XRN1: is active in, IDA PMID:23706738 | located in, HDA PMID:14562095; IDA PMID:23706738; IEA
- YAE1: located in, HDA PMID:14562095; IEA
- YAF9: located in, HDA PMID:14562095; IEA
- YAK1: is active in, IBA | located in, IDA PMID:11358866; IDA PMID:21255108; IEA
- YAP1 (DNA-binding transcription factor YAP1): located in, EXP PMID:11274141; HDA PMID:11914276; IDA PMID:12582119; HDA PMID:22842922; 4 more
- YAP1801: located in, EXP PMID:14562095; IEA
- YAR009C: located in, HDA PMID:22842922; IEA
- YAR1: is active in, IBA | located in, HDA PMID:14562095
- YAT2: located in, HDA PMID:14562095; IEA
- YBL029W: located in, HDA PMID:14562095
- YBL036C: is active in, IBA | located in, EXP PMID:14562095; IEA
- YBL055C: located in, HDA PMID:14562095; IEA
- YBP1: is active in, IBA | located in, HDA PMID:14562095; EXP PMID:15075262; IEA
- YBP2: is active in, IBA | located in, HDA PMID:14562095; EXP PMID:15075262; IEA
- YBR071W: located in, HDA PMID:11914276; HDA PMID:14562095; IDA PMID:21777356
- YBR085C-A (uncharacterized protein): located in, HDA PMID:14562095; IEA
- YBR090C (uncharacterized protein): located in, HDA PMID:14562095; IEA
- YBR137W: located in, IDA PMID:11266464; IEA
- YBR138C: located in, HDA PMID:14562095; IEA
- YBR197C: located in, HDA PMID:14562095; HDA PMID:22842922
- YBR242W: is active in, IBA | located in, HDA PMID:14562095
- YCH1: is active in, IBA | located in, HDA PMID:14562095; IEA
- YCL042W: located in, HDA PMID:11914276
- YCP4: is active in, IDA PMID:21442317 | located in, HDA PMID:14562095; EXP PMID:19064668; IEA
- YCR090C: located in, HDA PMID:14562095
- YDL085C-A: located in, HDA PMID:14562095; IEA
- YDL086W: located in, HDA PMID:11914276
- YDL124W: located in, HDA PMID:14562095; IEA
- YDL129W: located in, HDA PMID:11914276; HDA PMID:14562095; HDA PMID:22842922; IEA
- YDL144C: is active in, IBA | located in, HDA PMID:14562095; IEA
- YDL218W: located in, HDA PMID:11914276
- YDR170W-A: located in, HDA PMID:22842922; IEA
- YDR222W: is active in, IBA | located in, HDA PMID:14562095; IEA
- YDR239C: located in, HDA PMID:14562095; IEA
- YDR248C (gluconokinase): located in, HDA PMID:14562095; IEA
- YDR341C: is active in, IBA | located in, IEA; ISS
- YDR444W: is active in, IBA | located in, HDA PMID:11914276; HDA PMID:14562095; IEA
- YEL025C (uncharacterized protein): located in, HDA PMID:14562095
- YEL1 (Arf family guanine nucleotide exchange factor YEL1): located in, HDA PMID:14562095; IEA
- YEN1: is active in, IBA | located in, IDA PMID:19520826; IEA
- YER034W: located in, HDA PMID:14562095
- YER079W: located in, HDA PMID:14562095
- YER134C (Mg-dependent acid phosphatase): located in, HDA PMID:14562095; IEA
- YER152C (2-aminoadipate transaminase): located in, HDA PMID:14562095
- YFR006W: located in, HDA PMID:14562095
- YGK1: is active in, IBA | located in, HDA PMID:14562095
- YGL039W: located in, HDA PMID:14562095
- YGL185C: located in, HDA PMID:14562095
- YGR017W: located in, HDA PMID:14562095
- YGR111W: located in, HDA PMID:14562095
- YGR117C: located in, HDA PMID:14562095
- YGR122W (uncharacterized protein): located in, HDA PMID:14562095; HDA PMID:22842922
- YGR126W: located in, HDA PMID:14562095
- YGR130C: located in, HDA PMID:11914276; HDA PMID:14562095
- YGR151C: located in, HDA PMID:22842922; IEA
- YGR210C: is active in, IBA | located in, HDA PMID:14562095
- YGR237C: located in, HDA PMID:14562095
- YHB1: is active in, IBA | located in, HDA PMID:14562095; HDA PMID:22842922; IEA
- YHR033W: located in, HDA PMID:11914276; IEA
- YHR112C: is active in, IBA | located in, HDA PMID:14562095; IDA PMID:21777356
- YHR131C: located in, HDA PMID:14562095; IEA
- YHR140W: located in, HDA PMID:22842922
- YIH1: is active in, IBA | located in, HDA PMID:14562095; IEA
- YIL001W: is active in, IBA | located in, HDA PMID:14562095
- YIL092W: located in, HDA PMID:14562095
- YIL108W (putative metalloendopeptidase): located in, HDA PMID:14562095; HDA PMID:22842922; IEA
- YIM1: located in, HDA PMID:11914276
- YJL043W (uncharacterized protein): located in, HDA PMID:11914276
- YJL068C: located in, EXP PMID:10427036; IEA
- YJL070C: located in, HDA PMID:14562095
- YJR015W: located in, HDA PMID:14562095
- YJR056C (uncharacterized protein): located in, HDA PMID:14562095; HDA PMID:22842922
- YJR096W: located in, HDA PMID:11914276; HDA PMID:14562095
- YJR098C: located in, HDA PMID:14562095; IEA
- YJR149W: located in, HDA PMID:14562095; IEA
- YJR154W: located in, HDA PMID:14562095; IEA
- YJU3: located in, HDA PMID:11914276; IEA
- YKE2: is active in, IBA | located in, IDA PMID:9463374
- YKL069W: located in, HDA PMID:14562095; HDA PMID:22842922; IEA
- YKR018C: located in, HDA PMID:14562095; IEA
- YKR041W: located in, HDA PMID:14562095
- YKR045C: located in, HDA PMID:11914276; IEA
- YKR075C (uncharacterized protein): is active in, IBA | located in, HDA PMID:11914276; HDA PMID:14562095
- YLL032C: is active in, IBA | located in, HDA PMID:14562095; IDA PMID:23222640; IEA
- YLL056C: is active in, IBA | located in, IDA PMID:28265724
- YLR126C (putative amidotransferase): located in, HDA PMID:14562095; HDA PMID:22842922; IEA
- YLR177W (uncharacterized protein): is active in, IBA | located in, HDA PMID:14562095; IEA
- YLR179C: located in, HDA PMID:11914276; HDA PMID:14562095; IDA PMID:17317927
- YLR225C: is active in, IBA | located in, HDA PMID:14562095; IEA
- YLR257W: located in, HDA PMID:11914276; HDA PMID:14562095; IEA
- YLR287C: located in, HDA PMID:14562095; IEA
- YLR297W: located in, HDA PMID:22842922
- YLR345W: located in, HDA PMID:14562095; IEA
- YLR419W: located in, HDA PMID:14562095; IEA
- YML053C: located in, HDA PMID:14562095
- YML082W: located in, HDA PMID:14562095
- YML096W (putative asparagine synthase): located in, HDA PMID:14562095; IEA
- YML108W: located in, HDA PMID:14562095; HDA PMID:22842922
- YML119W: located in, HDA PMID:24390141
- YML131W: located in, HDA PMID:14562095
- YMR027W: located in, HDA PMID:14562095
- YMR090W: located in, HDA PMID:14562095; IEA
- YMR099C: is active in, IBA | located in, HDA PMID:14562095
- YMR1: is active in, IBA | located in, HDA PMID:14562095; IEA
- YMR114C: located in, HDA PMID:14562095; HDA PMID:24390141
- YMR196W: located in, HDA PMID:14562095; HDA PMID:24390141
- YMR253C: located in, HDA PMID:14562095
- YMR315W: located in, HDA PMID:14562095
- YNL040W: located in, HDA PMID:11914276; HDA PMID:14562095
- YNL108C: located in, HDA PMID:14562095
- YNL134C: located in, HDA PMID:14562095
- YNL162W-A: located in, HDA PMID:14562095; IEA
- YNL194C: located in, HDA PMID:11914276
- YNL234W: is active in, IBA | located in, HDA PMID:14562095
- YNR014W: located in, HDA PMID:11914276; HDA PMID:14562095
- YNR061C (uncharacterized protein): located in, HDA PMID:22842922
- YOL057W: is active in, IBA | located in, HDA PMID:14562095; IEA
- YOL159C-A (uncharacterized protein): located in, HDA PMID:14562095; IDA PMID:21777356; IEA
- YOR062C: is active in, IBA | located in, HDA PMID:14562095
- YOR131C: located in, HDA PMID:14562095; IEA
- YOR238W (uncharacterized protein): located in, HDA PMID:14562095; IEA
- YOR283W: is active in, IBA | located in, HDA PMID:14562095; IEA
- YOR289W: located in, HDA PMID:14562095
- YOR296W: located in, HDA PMID:14562095; IEA
- YOR342C: located in, HDA PMID:14562095; HDA PMID:22842922; IEA
- YOR385W (uncharacterized protein): located in, HDA PMID:14562095; IEA
- YOX1: located in, HDA PMID:22842922
- YPD1: is active in, IBA | located in, IDA PMID:14665464; IEA
- YPK2: is active in, IBA | located in, HDA PMID:11914276; IEA
- YPK3: is active in, IBA | located in, HDA PMID:14562095; IDA PMID:22289182; IEA
- YPL071C: located in, HDA PMID:14562095; IEA
- YPL108W: located in, HDA PMID:14562095; IEA
- YPL199C: located in, HDA PMID:14562095; IEA
- YPL229W: located in, HDA PMID:14562095; IEA
- YPL245W: located in, HDA PMID:14562095; IEA
- YPL247C: located in, HDA PMID:14562095; IEA
- YPP1: located in, HDA PMID:14562095
- YPQ1: located in, HDA PMID:11914276
- YPR1: is active in, HDA PMID:14562095 | located in, HDA PMID:14562095; IEA
- YPR127W: is active in, IBA | located in, HDA PMID:14562095; IEA
- YPR147C: located in, HDA PMID:14562095
- YPR148C: located in, HDA PMID:14562095; IEA
- YPR172W: located in, HDA PMID:11914276; HDA PMID:14562095; IEA
- YPS7: located in, HDA PMID:14562095; IEA
- YPT10: located in, HDA PMID:14562095
- YRB1 (Ran GTPase-binding protein YRB1): located in, IDA PMID:10825193; IEA
- YRB30: is active in, IBA | located in, IDA PMID:12578832; IEA
- YRM1 (Yrm1p): located in, HDA PMID:14562095; IEA
- YRR1: located in, HDA PMID:14562095; IEA
- YSA1: located in, HDA PMID:14562095
- YSP2: located in, HDA PMID:24390141
- YTA12: located in, HDA PMID:11914276
- YTA6: is active in, IBA | located in, HDA PMID:22842922
- YUH1: is active in, IBA | located in, IC PMID:1429680
- YVH1: located in, HDA PMID:14562095; IDA PMID:19797078; IDA PMID:19797079
- ZDS1: is active in, IBA | located in, IDA PMID:21536748; IEA
- ZDS2: is active in, IBA | located in, IDA PMID:21536748
- ZNG1: is active in, IBA | located in, HDA PMID:14562095
- ZPR1 (zinc finger-containing protein ZPR1): is active in, IBA | located in, HDA PMID:22842922; IDA PMID:9852145; IEA
- ZRG8: located in, HDA PMID:14562095; IEA
- ZTA1: located in, HDA PMID:14562095
- ZUO1: located in, HDA PMID:11914276; IDA PMID:20368619; IEA
- ZWF1: located in, HDA PMID:11914276; HDA PMID:14562095

Genes annotated directly: located in, IEA (447):
AAT2, ACC1, ACH1, ACO1, ACS1, ACS2, ACT1, AHC1, AIM10, AIR1, ALD6, APC1, APC2, APC4, APC9, APE2, APL1, APL2, APL4, APL5, ARA1, ARD1, ARG1, ARG3, ARG56,
ARG81, ATG12, ATG14, ATG18, ATG21, ATG23, ATG45, ATG5, BAT1, BDF2, BET1, BIK1, BLM10, BNR1, BOL1, BOS1, BPH1, BRN1, BSD2, BTN2, BTS1, BTT1, BUD16, BUL1, CAB5,
CAF120, CAF130, CAF40, CAP2, CCT3, CCT4, CCT5, CCT6, CDC53, CEF1, CHC1, CHO1, COP1, CRG1, CSE1, CSI1, CSN9, CSS1, CSS3, CTK1, CTK3, CWC21, CWC22, CWC23, CWC27,
DBR1, DCR2, DDC1, DEP1, DIM1, DJP1, DOA4, DOC1, DPC29, DRN1, EAP1, ECM1, ECM22, EFT1, EFT2, ELC1, EMC5, EMC6, EMP70, ENO2, ENT2, ENT3, ERV2, ERV41, ERV46,
ESC2, ESC8, ESS1, FAB1, FAR8, FES1, GCS1, GDH2, GDI1, GET3, GIS4, GLN4, GOT1, GPD2, GPG1, HAL9, HBT1, HCR1, HCS1, HDA2, HES1, HIS1, HRI1, HSP60, HST3,
ICP55, IDP2, ILS1, ILV6, IMH1, IRA1, IST3, ISY1, KEX2, KIN1, KIN2, LCB1, LCB2, LCD1, LEU2, LIF1, LSC2, LSM6, LSM8, LST8, LTE1, LYS20, MAK3, MAP1, MDM30,
MET22, MET28, MHP1, MIP6, MNP1, MRM1, MRM2, MRP21, MRPL39, MRPL49, MRPS16, MRPS28, MRPS9, MSD1, MSN4, MSS11, MST1, MTD1, MTG2, MTO1, MTR3, MUB1, MVB12, NAR1, NAT2,
NAT5, NCP1, NCS6, NEJ1, NIP100, NIT2, NMT1, NPT1, NQM1, PCI8, PCL1, PCL10, PCL2, PCL6, PCL7, PCL8, PDR8, PEP12, PGC1, PHO8, PHO80, PIS1, PMR1, POP1, POP5,
POT1, PPA2, PRE1, PRE10, PRE2, PRE3, PRE4, PRE5, PRE6, PRE7, PRE8, PRE9, PRP28, PRP46, PRT1, PRX1, PTH2, PTP2, PUP1, PUP2, PUP3, PYC1, PYC2, RAD4, RAV2,
RCY1, RDI1, RER1, RET2, RET3, RGD1, RGT1, RIM101, RNA1, RNA14, RNH201, RNQ1, RNY1, RPC82, RPD3, RPE1, RPN13, RPO26, RPT1, RPT2, RPT3, RPT5, RPT6, RRI2, RRN6,
RRP4, RRP40, RRP42, RRP45, RRP46, RSF1, RSM19, RVS161, SAP155, SAP190, SAS2, SCL1, SDL1, SEC10, SEC15, SEC18, SEC21, SEC26, SEC27, SEC28, SEC4, SEC6, SEC65, SEC72, SEC9,
SED5, SFB2, SFB3, SFM1, SFT1, SFT2, SHC1, SIS1, SIS2, SKI3, SKI6, SKP2, SLX4, SMC2, SMC4, SNF8, SNU71, SNX3, SNX4, SPO20, SPP2, SRN2, SRO9, SRP14, SRP21,
SSK2, SSK22, STE23, STP22, STS1, SUS1, SYT1, TAL1, TCA17, TCM62, TCP1, TDH1, TIF34, TIF35, TIF4632, TLG1, TMN2, TMT1, TOA1, TOA2, TOP1, TPS2, TRR1, TRR2, TRS20,
TRS65, UBI4, UFE1, UGA1, UNG1, USO1, VAM3, VPS16, VPS25, VPS27, VPS28, VPS45, VPS5, VPS54, VPS68, VPS9, YAP1802, YAP3, YAP5, YAR010C, YBL005W-A, YBL005W-B, YBL100W-A, YBL100W-B, YBR012W-A,
YBR012W-B, YCG1, YCL019W, YCL020W, YDJ1, YDR034C-C, YDR034C-D, YDR098C-A, YDR098C-B, YDR210C-C, YDR210C-D, YDR210W-A, YDR210W-B, YDR261C-C, YDR261C-D, YDR261W-A, YDR261W-B, YDR316W-A, YDR316W-B, YDR365W-A, YDR365W-B, YEL014C, YER084W, YER137C-A, YER138C,
YER159C-A, YER160C, YFL002W-A, YFL002W-B, YGR027W-A, YGR027W-B, YGR038C-A, YGR038C-B, YGR109W-A, YGR109W-B, YGR161C-C, YGR161C-D, YGR161W-A, YGR161W-B, YGR219W, YGR269W, YHL009W-B, YHR214C-B, YHR214C-C, YIG1, YIL082W, YIL082W-A, YIP1, YJL113W, YJR026W,
YJR027W, YJR028W, YJR029W, YJR084W, YJR146W, YLR035C-A, YLR157C-A, YLR157C-B, YLR227W-A, YLR227W-B, YLR256W-A, YLR410W-A, YLR410W-B, YLR456W, YML039W, YML040W, YML045W, YML045W-A, YMR045C, YMR046C, YMR050C, YMR051C, YNL054W-A, YNL054W-B, YNL284C-A,
YNL284C-B, YOL103W-A, YOL103W-B, YOR111W, YOR142W-A, YOR142W-B, YOR192C-A, YOR192C-B, YOR343W-A, YOR343W-B, YPK1, YPL060C-A, YPL257W-A, YPL257W-B, YPR137C-A, YPR137C-B, YPR158C-C, YPR158C-D, YPR158W-A, YPR158W-B, YPT1, YPT35

Genes annotated directly: is active in, IBA (210):
ADH3, ADK2, AFG1, AIF1, AIM22, ALK1, ALK2, AOS1, ARC35, ARF1, ARF2, ARF3, ARG82, ARK1, ARL1, ARP5, ARR2, ART5, ATG44, AYT1, BET4, BMT5, BUD6, CBS2, CCS1,
CDC16, CDC5, CDC7, CHK1, CIN2, CKB1, CKB2, CLA4, CLB5, CLB6, CLN3, CMD1, CNA1, CRM1, CRP1, CTA1, CYR1, DAL1, DAL7, DCN1, DDL1, DED81, DON1, DOT5, DUN1,
ECM10, ECM9, ELM1, END3, ENV7, FAR10, FAU1, FBP1, FMP30, FSH3, GEP4, GPA1, GRX6, GTO1, GTT2, HDA1, HEL1, HFD1, HOF1, HRT3, HSL1, HSP31, HSP32, HSP33, HSP78,
IFM1, IKS1, IME2, INM2, IRS4, ISA1, ISN1, ISU1, ISU2, ITT1, JLP1, JNM1, KAR2, KCC4, KDX1, KIN28, KIN82, KIP2, KIP3, KOG1, LPL1, LRO1, MBP1, MCK1, MCY1,
MDJ1, MEK1, MGM1, MIG2, MLC2, MPA43, MRD1, MRK1, MRP1, MSS1, MTL1, MXR2, MYO1, MYO2, MYO3, MYO4, MYO5, NCL1, OSM1, PAC2, PAM1, PCF11, PCK1, PIK1, PPN2,
PPZ2, PRK1, PTK1, RAD27, RAD53, RAD7, RCK1, RIM8, RMA1, ROD1, ROG3, ROM2, RPN5, RRT5, RSM26, SAC3, SAF1, SEN2, SGS1, SHQ1, SKM1, SLM2, SLP1, SMK1, SMY1,
SNO4, SRO77, SRV2, SSC1, SSQ1, STE4, STT4, SWE1, SWI4, SYM1, SYP1, TAO3, TIF11, TMC1, TOM1, TOR2, TPA1, TUB2, TUB3, TUB4, TUS1, UBA2, UBC5, ULA1, VAM6,
VPS1, VPS34, WTM2, YBL113C, YBR053C, YCK1, YCK2, YCK3, YDL109C, YDL177C, YDR109C, YEL077C, YFH7, YGL159W, YGR201C, YHL012W, YHL050C, YHR219W, YIL177C, YJL225C, YLF2, YLL066C, YLL067C, YML133C, YPI1,
YPR204W, YRF1-1, YRF1-2, YRF1-3, YRF1-4, YRF1-5, YRF1-6, YRF1-7, YRF1-8, ZIP1

Genes annotated directly: located in, ISS; IEA (7):
HEF3, IMD1, CAP1, SRP72, ANB1, HSU1, APS1

Genes annotated directly: is active in, IBA | located in, IEA (41):
WTM1 CSR2 MIG3 RAM2 NMD3 MSF1 MCA1 GIN4 PFD1 ECM32 TEF4 ETP1 SSA3 RRD2 NAT1 SWA2 MDM20 GTS1 MSR1 AGE2 YOR292C RRI1 URA8 ATG1 CAM1
ATG7 YNK1 GTT1 MOB2 VPS3 CDC27 MDH3 PLP1 YHR020W COF1 MDH1 MSB4 DDI1 KSS1 FRD1 MSK1

Complexes and other annotated entities (61):
- cAMP-dependent protein kinase complex variant 3: located in, ISS PMID:10625697
- TRM9-TRM112 methyltransferase complex: is active in, HDA PMID:14562095
- U5 small nuclear ribonucleoprotein complex, AAR2 variant: located in, NAS PMID:17934474
- 2-(3-amino-3-carboxypropyl)histidine synthase complex: is active in, HDA PMID:14562095
- cAMP-dependent protein kinase complex variant 4: located in, ISS PMID:10625697
- 40S cytosolic small ribosomal subunit: located in, IDA PMID:15340087
- SEC23-LST1 COPII cargo recruitment complex: located in, IEA
- Ribonuclease MRP complex: located in, IDA PMID:16585272
- SCF-Grr1 ubiquitin ligase complex: located in, IDA PMID:11080155
- Ribonucleoside-diphosphate reductase variant 2: is active in, RCA | located in, NAS PMID:16537480
- GRX7 iron-sulfur cluster assembly homodimer complex: located in, NAS PMID:32910989
- Anaphase-Promoting Complex, CDC20 variant: located in, ISS PMID:16896351
- BOL2-GRX3 iron-sulfur cluster assembly complex: located in, NAS PMID:32910989
- REG1-GLC7 phosphatase complex: is active in, IDA PMID:10454550; HDA PMID:14562095
- GCN1-GCN20 complex: located in, IDA PMID:9234705
- tRNA-specific adenosine-34 deaminase complex: located in, TAS PMID:10550050
- BOL2-GRX4 iron-sulfur cluster assembly complex: located in, NAS PMID:32910989
- Anaphase-Promoting core complex: located in, TAS PMID:16896351
- Cytoplasmic dynein complex: located in, NAS PMID:23761070
- PAN2-PAN3 mRNA deadenylation complex: located in, TAS PMID:31104843
- Prefoldin co-chaperone complex: located in, IDA PMID:9463374
- Phenylalanyl-tRNA synthetase complex: located in, HDA PMID:14562095
- GRX3 iron-sulfur cluster assembly homodimer complex: located in, NAS PMID:32910989
- CLG1-PHO85 kinase complex: located in, IDA PMID:16964260
- Glutathione hydrolase complex: located in, IDA PMID:17179087
- Anthranilate synthase complex: located in, HDA PMID:14562095
- cAMP-dependent protein kinase complex variant 1: is active in, IDA PMID:12024012
- Nascent polypeptide-associated complex, EGD1-EGD2 variant: located in, IDA PMID:10219998
- Elongator holoenzyme complex: located in, IDA PMID:11983171
- cAMP-dependent protein kinase complex variant 2: located in, ISS PMID:10625697
- MMS2-UBC13 ubiquitin ligase complex: is active in, IDA PMID:36113412
- UBA3-ULA1 E1 enzyme: is active in, IDA PMID:14562095
- Sulfite reductase complex (NADPH): located in, NAS PMID:6751400
- Adenylyl cyclase complex: located in, IDA PMID:9032232
- Peroxisomal PEX7-PEX18 receptor complex: located in, IDA PMID:9864360
- Methionyl glutamyl tRNA synthetase complex: located in, IC
- Anaphase-Promoting complex AMA1 variant: located in, ISS PMID:16896351
- Atg17-Atg31-Atg29 complex: located in, IDA PMID:23219485
- SLAC complex: located in, IDA PMID:22973053
- SCF-Ufo1 ubiquitin ligase complex: located in, IDA PMID:14506225
- 60S cytosolic large ribosomal subunit: located in, NAS PMID:3897837
- Snf1 protein kinase complex variant SIP2: located in, IDA PMID:12562756
- KEOPS tRNA N6-adenosine threonylcarbamoyltransferase complex: located in, IC PMID:21183954
- cAMP-dependent protein kinase complex variant 6: located in, ISS PMID:10625697
- SKI complex: is active in, IDA PMID:10744028; IDA PMID:14992724
- LMA1 complex, TRX2 variant: located in, NAS PMID:9015301
- Peptide:N-glycanase-Rad23 complex: located in, IDA PMID:11259433
- TAP42-RRD1-SIT4 phosphatase complex: located in, IDA PMID:15150670
- PHO80-PHO85 kinase complex: located in, IMP PMID:8539622
- Nonsense-mediated decay complex: located in, NAS PMID:1569946
- Snf1 protein kinase complex variant GAL83: located in, IDA PMID:11331606
- Carbamoyl-phosphate synthase arginine-specific: located in, IDA PMID:206535
- TRM11-TRM112 tRNA (m2G10) methyltransferase complex: is active in, IDA PMID:15899842
- ERF1-ERF3 translation release factor complex: located in, NAS PMID:20947765
- TORC1 serine/threonine-protein kinase complex, TOR2 variant: located in, IDA PMID:12631735
- cAMP-dependent protein kinase complex variant 5: located in, ISS PMID:10625697
- Ribonucleoside-diphosphate reductase variant 1: located in, NAS PMID:18851834
- CCR4-NOT mRNA deadenylase complex: located in, IDA PMID:11889048
- TORC1 serine/threonine-protein kinase complex, TOR1 variant: located in, IDA PMID:12631735
- GRX4 iron-sulfur cluster assembly homodimer complex: located in, NAS PMID:32910989
- LMA1 complex, TRX1 variant: located in, NAS PMID:9015301
